# AGARIC ACID

Organism: Homo sapiens
Source: Probes & Drugs

Targets (7):
- HSPD1 (heat shock protein family D (Hsp60) member 1): biochemical pActivity 5.4
- HSPE1 (heat shock protein family E (Hsp10) member 1): biochemical pActivity 5.4
- REP: biochemical pActivity 4.63
- GROS: biochemical pActivity 5.26
- FDFT1 (farnesyl-diphosphate farnesyltransferase 1): biochemical pActivity 5.05
- BLM (BLM RecQ like helicase): biochemical pActivity 4.4
- GROL: biochemical pActivity 5.26
